Disease: Meier-Gorlin syndrome 5
Species: Mus musculus
Database: Alliance of Genome Resources disease annotations
Description: A Meier-Gorlin syndrome that has material basis in homozygous or compound heterozygous mutation in the CDC6 gene on chromosome 17q21.
Identifier: DOID:0080516
Synonyms: MGORS5
Parent terms: is a autosomal recessive disease; is a Meier-Gorlin syndrome
Evidence codes: IEA electronic annotation

Associated genes (1):
- Cdc6 (cell division cycle 6): implicated via orthology, IEA based on CDC6 (Hsa)
